Organism: Mus musculus
Source: miEAA, NPInter mature

microRNAs (12):
mmu-miR-196a-5p mmu-miR-708-5p mmu-miR-28a-5p mmu-miR-877-5p mmu-miR-379-5p mmu-miR-98-5p mmu-miR-1193-3p mmu-miR-196b-5p mmu-miR-6901-5p mmu-miR-1961 mmu-miR-665-3p mmu-miR-423-3p

microRNA set: NONMMUG024332
